Organism: Homo sapiens
Source: GenCC gene-disease validity submissions

Genes (1):
- CHD4 (chromodomain helicase DNA binding protein 4): strong (autosomal dominant, Ambry Genetics); strong (autosomal dominant, Labcorp Genetics (formerly Invitae)) PMID:26116663 PMID:27479907; definitive (autosomal dominant, G2P) PMID:27479907 PMID:27616479; supportive (autosomal dominant, Orphanet) PMID:31388190 PMID:37324594

Disease: Sifrim-Hitz-Weiss syndrome
Identifier: MONDO:0014946
